dendrite self-avoidance
Bos taurus, Gene Ontology annotations

The process in which dendrites recognize and avoid contact with sister dendrites from the same cell.

Identifier: GO:0070593
Synonyms: dendrite repulsion
Parent terms: is a neuron recognition
Aspect: biological process
Evidence codes: IBA biological aspect of ancestor; IEA electronic annotation

Genes annotated directly (1):
- DSCAM (DS cell adhesion molecule): involved in, IEA

Genes annotated directly: involved in, IBA (8):
CNTN4, CNTN6, IGSF9, MYOT, NCAM1, NEXN, NPTN, PALLD
